Organism: Homo sapiens
Source: MSigDB 2026.2.Hs, GO biological process

Members (8):
CD81, DENND1B, IL4, IL6, NLRP3, PRKCZ, RSAD2, XCL1

Gene set: GOBP_POSITIVE_REGULATION_OF_T_HELPER_2_CELL_CYTOKINE_PRODUCTION
positive regulation of T-helper 2 cell cytokine production
Exact source: GO:2000553
